CRTAM (Homo sapiens): relations recorded in MSigDB transcription factor motif sets

CRTAM has its expression controlled by ESRRA; ZEB1.